HOXA-AS3 (Homo sapiens): relations recorded in curated interaction databases

HOXA-AS3 interacts with RIGI (BioGRID) [PMID 32513696].